methylmalonic aciduria due to methylmalonyl-CoA mutase deficiency
Rattus norvegicus, Rat Genome Database disease ontology annotations

A methylmalonic acidemia characterized by accumulation of methylmalonic acid in the blood that is unresponsive to vitamn B12 therapy and that has material basis in mutation in the MUT gene on chromosome 6p12.3.

Identifier: DOID:0060740
Synonyms: MAMM; methylmalonic acidemia due to methylmalonyl-CoA mutase deficiency; MMA due to MCM Deficiency; vitamin B12-unresponsive methylmalonic aciduria
Parent terms: is a methylmalonic acidemia
Evidence codes: ISO sequence orthology; ISS sequence or structural similarity

Genes annotated directly (3):
- Mmut (methylmalonyl-CoA mutase): ISO from CTD; ISO from OMIM; ISO from ClinVar PMID:10923046; 3 more | treatment, ISO PMID:19861951
- Man2b1 (mannosidase, alpha, class 2B, member 1): ISO from ClinVar
- Pex16 (peroxisomal biogenesis factor 16): ISO from ClinVar PMID:25741868
